# MTA3 (part 3 of 4)

Organism: Homo sapiens
Source: Harmonizome dataset ENCODE Transcription Factor Targets
Set type: transcription factor
Association: target gene-transcription factor associations by binding of transcription factor near transcription start site of gene
Measurement: transcription factor DNA-binding by ChIP-seq

metastasis associated 1 family, member 3.  (NCBI Entrez Gene Database, 57504)

Genes, continued:
PILRB, DDX17, TK2, SCGB1C1, TMBIM4, SMC1A, SNORA67, KSR1, IL13, DNAJA2, LOC730101, SLC9A8, SLC19A2, CYBRD1, DIDO1, MIR4420, SBK1, TM7SF3, ZC3H18, FCAMR, CCL25, NFYA, P2RX5, SELENOT, BCL2L14,
BCDIN3D, SOAT1, CARM1, TRAM2, ZFP36L1, BZW1, MIR4757, TKFC, SPCS2, FASTKD1, VMA21, COPZ2, GLS, C1orf74, MFSD12, MIR2110, BRCC3, ATXN2L, CHMP4B, TMCC3, SETDB2, ABHD11, NUDT4B, NHLRC2, JMJD6,
RAPGEF3, NFKB2, GXYLT1, SMG5, CA11, DONSON, AKAP1, PDCD6IP, MRPS34, THUMPD1, RC3H2, VPS26C, RGS19, GPR19, MAP2K6, PPP1R3B, MIEF1, HPS1, C5orf22, CDK9, ERH, GSTM4, MVK, DHX9, ATG12,
RNF138, MGAT3, SGSM2, LGI4, SYNGR2, PSEN1, SRD5A3, RASSF3, ZDHHC6, DCUN1D3, ZBTB1, CD47, B9D2, TPST1, TPGS2, KBTBD2, NOCT, TRIM61, MCOLN3, SNORA57, ESPL1, NAPSA, C1orf174, ALG8, MRPS11,
CPEB3, RPIA, C10orf95, PIP4K2B, CCT3, LOC554206, MCAT, PIGN, SLC31A2, GSK3A, ZDHHC5, GFOD1, THAP7, ANKRD24, SLC68A1, CFAP97, TMEM205, THAP3, PRR11, OSER1, EFR3A, H2AC25, ANAPC16, PKDCC, FNDC3B,
SLC7A11, PEX39, MAML2, RPS11, MBD5, TAF1C, COPS7B, APBB2, FASTKD3, DAD1, UPF2, RELCH, GLG1, PDS5B, CEP85L, RAB20, PPP2CA, TXNRD2, SPACA5, SCARB1, DIMT1, FIS1, ZBTB20, H3-3B, RBM12B-AS1,
MORC3, SLC36A4, NOM1, HSPBP1, GIT1, SNORD52, DDIT4, ADHFE1, CAPRIN1, RHOQ, HERC5, TRIM22, TRIM38, GM2A, PDLIM2, PTBP2, ELF1, KLHL15, BRWD1-AS1, ANAPC10, ZDHHC20, CTR9, HNRNPLL, RDH11, CORO2A,
EPN1, HMGCL, OGT, TMX2-CTNND1, MIR23A, ARID1A, DDX49, MRPL22, MYBL2, OSGIN2, LOC148709, GLO1, TSPOAP1, SIK2, REC8, PREB, RNF25, BLMH, RNF32-DT, SLC75A1, LOC100287036, C1orf56, ZDHHC3, TMEM185B, FAM174B,
UBA6, SNORD33, H2AJ, PRMT7, LCOR, NEK7, SPTLC2, EIF3B, GFOD3P, ADCY4, C8orf82, PLEKHJ1, CYP1B1-AS1, KISS1R, ZNF446, BATF, MIR3912, LOC100507053, NCAPG, PIP5K1C, LIG3, NCBP2, RHPN1, STARD3, ZNF12,
TRIM44, SPATA24, TUBG2, KCTD2, TCEA1, MRTO4, TRIM23, EIPR1, ACP4, SNAPC5, PARK7, SMURF1, FOXN2, AMT, PTCD2, IDH3B, NDEL1, EHD4, CDC42SE2, ZC3H15, RUSF1, TRIM5, PSMB4, SLC25A14, MIR19B1,
IMPDH1, STK24, RIMOC1, GTF3C2, HPCAL1, MRPL19, MIR142, VPS33A, SLC7A5P2, SNX16, TMEM234, FGR, HM13, PTRH2, KCNN3, UMPS, ALKBH5, AP5M1, PIGH, CNTNAP1, HRAS, RNF2, LIPA, LOC441242, PCBD2,
TMEM88, MSRA, RFT1, EXOC3, KLHL11, ARPC5, ACADM, ZKSCAN7, GLTP, KIF22, APRT, COMMD9, SMARCC1, GANAB, ZNF436, C14orf119, FES, MSLNL, OTUD7B, APOC4, RRN3, COMMD6, TSR1, VTA1, CDON,
CEP295, ARHGAP25, SLF1, NAPA, IFI6, GPR68, PTOV1, CHRNA6, UXS1, SRP72, FOXN3, FBXO31, MZT2B, EPB41L5, SNORD1B, RAD9B, C11orf58, NAA50, LCP2, VAPA, SIGIRR, LOC93622, EDEM1, TARS3, CSTF2T,
SPAST, RWDD2B, RHOG, MYBL1, SRP19, RAB3GAP2, SEC61G, RAD21, HMGCR, PPP1R3F, DVL1, UBR1, CTRB1, FBXO28, TRADD, DDX20, SRGAP3, TRIR, RABGAP1L, EID2, TBL3, DOT1L, S100A13, ZFYVE21, ESR1,
LINC00515, IGBP1, NCF2, TIPIN, DDX39A, DCUN1D4, WBP4, ZBTB8A, DNMT3A, GGA1, PDE12, USE1, CD74, DDX23, CSK, ANXA2R, S1PR4, TNNT3, LIN7B, CHCHD4, SPAG7, CD19, TLR5, VDAC1, RIOK3,
COA4, UHMK1, RABEP1, C19orf48P, INF2, CDKL1, TNFRSF10A-DT, ARRDC2, ZNF101, RPS3, SLC35E3, PMS2, PTRH1, TAF5, KIAA1586, FOXA3, CHERP, SURF6, IFNAR2, KAZN, GPR135, KDM2B, PCDHGC3, SRRM2, SNHG29,
TUBA1C, MTHFD2, ASPHD2, LOC645513, ZBTB24, KCNE1, AP1B1, FAM24B-CUZD1, VTN, WRAP73, AASDH, NOB1, AP4S1, DNAJC5, ENO3, PEX5, ITCH, ANXA4, MRGBP, RPL15, DIPK2A, CDK1, MDGA1, CEP290, GUF1,
RBM23, HSPB6, RAB7A, ARHGEF25, DCPH1, CROT, POMP, TPRN, B4GALT1, SDAD1, TTC1, RASGRP4, KLHL9, FAM24B, STIM2, PTAR1, RPS6KA4, ABHD4, RNF213, OGDH, TULP2, CERS4, LBX2, CETN3, MIR339,
TRMT13, DHX57, C15orf61, SLC46A3, TSEN2, PURG, ZNF252P-AS1, LACTB2, ZNF44, AOPEP, RHOT2, MTMR9LP, RPS13, UBR2, WDR6, LOC100506368, CHAC2, ACSS2, PLXNC1, MGLL, PTPN12, THOC6, ERI2, KCNJ2, LOC286359,
DNM1L, FAM149B1, HMGCS1, DOHH, ATP2A1, POLE, MIR3202-2, MDC1, CAPZA1, BAZ1A, MTTP, ELMO1, PAXBP1-AS1, ASXL1, TNNC1, TRMU, NUMB, HDLBP, GPER1, TEX2, ABCA5, ARFGAP3, TMEM39A, COLGALT1, ATG5,
CACNB4, SLCO4A1, APLP1, PLTP, DBN1, APOBEC3G, LAT, ZNF438, ABRAXAS1, PPP1R37, SNORA44, LARGE1, PNMA1, H2BC20P, PASK, CAPN15, GPX1, LIG4, LINC00574, FAM32A, TOM1L2, ZNF273, FLYWCH1, JPX, ARHGAP17,
VASH2, SPRTN, NCKAP5L, ALKBH4, CHSY1, DENND4B, ATE1, PPT1, GBA1, CAPS2, MSRB1, SLC12A4, DEPDC5, FIG4, ANAPC11, CAPN7, EHMT1, NIT2, MCMBP, LMBR1, DCBLD1, MIR4513, ATP5PD, MDM2, ANKRD49,
CTTNBP2NL, ANKZF1, GPC2, YTHDF3, BTBD6, NUP37, CRLF2, TBC1D30, TSC22D1, CHEK1, MBD4, CEP78, PSCA, MEAF6, RMDN1, ZDHHC21, BUD13, RNASEH2C, GNGT2, MYO6, GAS2, ORC6, CELF6, EFCAB11, CCDC71L,
ACTR1B, UBE2I, R3HCC1L, SLC17A5, SMIM7, PIK3CD-AS1, PPFIBP1, FCRLA, WDR36, RRP9, PRH1-PRR4, RANBP6, HSD52, SAP30L, ZNF184, LEPROT, MIR1226, LRRC32, TMPPE, WDR3, KIR3DX1, TPR, CDKN3, CEP152, NDUFS5,
ARPC1A, ACIN1, CXorf38, ARHGAP15, NAA16, DNAJC7, TSPAN12, ABHD1, CYP20A1, THUMPD3, U2AF1, GPX7, TBKBP1, RNF11, CCDC148, ZNF346, TYW2, UTP18, FMC1, SERF2, B3GNT7, TMEM179B, FSIP1, GPR18, EPM2AIP1,
AP2S1, CLYBL, ZBTB26, NFKBIB, TMPO, RCN2, SH2D3C, WDR38, NCK2, UBL5, NUP62, AIMP1, SLC35F6, VPS26B, SMIM29, P2RX4, JMJD1C, GINM1, TUBA4A, TRAP1, FYCO1, CFAP141, MIX23, STXBP2, CHD3,
MAP3K14, CTSB, PXMP2, FBXL3, PPP4R3A, FBXO16, ASF1B, DDIT3, MRPL23, SIGLEC10, ALG5, GAS5, MIR4733, TUBGCP3, UBIAD1, RBMX, SUZ12P1, GCSAM, CNOT6, CRTC3, RTF1, TASP1, TCAP, AKR1B1, CDCA3,
SNX21, GPATCH1, REL, VPS13A, LOC286059, QARS, HASPIN, EIF2AK2, P2RY11, NTAQ1, HES7, LRRC56, PPP6R1, ZNF362, CEP250, DVL3, HDX, SELL, WRN, NCKAP1L, DPP4, SPIN1, PPIL1, NF2, TEX44,
ADI1, PEAK3, YES1, IL17RB, ZNF398, NXF1, OPA3, MCCC2, PAQR8, SH3KBP1, ROM1, RABIF, POLG2, G0S2, SYPL1, UBL4A, SHBG, KHNYN, POLR1C, ARL2BP, UBTF, IFT52, ZNF391, PARP14, EXOC8,
BRAP, NFU1, MVB12A, XKR6, DLGAP5, TMEM167A, USP15, RNF125, B4GALNT1, MAPK12, CD164, RAB33A, VASP, MIS12, ST3GAL5, SRXN1, ZNF26, TP53TG1, UBALD1, MVD, GEMIN6, GPATCH4, TOR1AIP1, MRPL13, NSUN3,
TOR1A, DYRK1A, ITGB3BP, IKBKB, DEPDC1B, NUDT6, PPP2R5E, GPN3, UBXN4, ABHD14B, ILDR2, HOPX, CLTA, TAB2, ZNF428, PMVK, NME6, DPM2, POU2F3, CD5L, C16orf86, CCDC90B, SMCR8, ADAT1, STMP1,
PSMA6, MIR124-3, PRUNE1, COG4, TMEM134, RAB12, USP48, HMGB1, EIF3A, MYCBP, NR4A3, TRIM41, FBXO38, TAF1D, CSNK1E, MIR4751, HIBADH, ZFAND5, NAA60, RAD54B, DDX5, USP21, PNKP, YAF2, NEURL3,
UQCR10, PIK3CG, MIR3680-1, PGRMC2, NOP53, DHRS11, MCM7, FNBP4, ZNF449, GOLT1B, MOV10, PDLIM5, AUP1, RWDD1, OGFOD3, RBPJ, ACTR3B, E4F1, MEI1, TAF6, SIGMAR1, IRF8, ISG20, LAMTOR2, ELAPOR1,
VTI1B, SCO2, LTA4H, MCTS1, HIP1, LUC7L2, WDR5B, NUP35, UGGT1, MAP3K5, ID3, ADAM17, FCGR2A, CEP19, PPP2R5A, SLC25A45, DDI2, C1orf122, RASGRP2, SNORD31, PSMC4, CD101, ACER2, ATRN, OSBPL7,
SAMD8, RAB2A, CRY2, NICOL1, ASPM, CTCF, RABGAP1, PEPD, CRK, NANOS1, EIF4B, STAT6, ZNF304, GINS1, GATM, HSBP1L1, ANKS1A, CETN4P, CHMP6, MEN1, BEST4, ASPH, MARCHF7, TRAPPC2, TRAF4,
CAP1, LOC100270746, RGS10, TBC1D25, TCP11L1, GABARAPL2, SURF4, LAMTOR1, PNKD, CEBPZ, TRAK1, MAT2A, OCEL1, PIN4, TESK2, TMEM42, PTPN6, SF1, CYBC1, METTL23, SEMA5A, APH1B, CCT4, BORCS8-MEF2B, XYLB,
ERCC2, AIDA, NDUFAF5, DLST, RILPL1, RPS6KA1, WWP2, CKLF-CMTM1, CHD1, MRPL51, CYB5D2, CD27, KCTD16, SLC35A2, RAB4B, SLC35D4, RABEPK, VMAC, OCSTAMP, CASC2, NSD1, PSMD12, TRA2A, BAIAP2L1, DNM2,
C5orf63, LCN10, MMD, SLC30A7, RCCD1, BIN3, NRBF2, ST3GAL4, COL7A1, DAG1, ARL10, SNX20, P2RX1, NPPA-AS1, PSAT1, PRMT5, ZNF37A, SHARPIN, CHD2, EMC8, ASL, TAF4, CFAP69, NOTCH2NLA, ANKMY1,
PIK3R6, RPS3A, C19orf25, RDH14, VPS33B, KIAA0586, DOCK10, PLOD1, IKBKE, ISOC1, RABGEF1, CLDN1, TERF1, PHKB, KIF18A, TTC8, SP4, SLC35D1, PAX5, TMEM203, SNX33, SPATC1, LRP12, SENP6, RPL27,
NARS1, PCGF6, JRKL, CHD8, CTSH, GATB, MFAP1, APOLD1, MTMR14, CCDC174, HINT2, LOC100129917, CSNK1A1, CTRB2, YWHAE, NVL, SH3BP5L, ILKAP, ALKBH8, FZR1, RAC2, SRSF9, TSHZ1, KXD1, MIR4763,
ZMYM6, CR2, TMEM161A, IFT80, PHF11, ZFAND1, MT2A, HSPA8, LRWD1, CWF19L2, FBL, GINS4, FBRSL1, ZNF451, DENND3, MAP10, MOK, NKAPP1, NTMT1, CYTH3, LTC4S, POFUT1, LETMD1, CUL1, TRMT1,
PSMB5, CDCA8, PIP5KL1, THAP10, PECR, SYNGAP1, MIR3199-1, CHMP2B, KLHL42, C11orf68, LSM11, GOLGA2, LOC100131564, LRRFIP2, TOMM70, ATP6V0A2, JPT1, PAQR6, HCG11, FRAT2, NFKBIL1, POLI, AGBL5, SLC25A53, HNRNPC,
VPS13B, USP16, DNAAF5, RNF43, SETD5, FZD7, STAG1, LYAR, RPSA, NDUFV3, TAGLN2, CFAP184, MRPL37, GCFC2, CDKN2A-AS1, ACOT4, LARP1B, HOMER1, RPA2, CSNK2A1, TTC32, TOR1AIP2, TIMM50, CALCOCO1, SNRPA1,
SGPL1, TRIB1, RPS4X, LSM12, SRD5A1, WDR26, HMOX1, SH3BP1, LAGE3, NDUFAF2, UCHL1, GPD1, IL2RG, CDK2AP1, CUL2, TNKS2, SCMH1, C2orf42, NXN, MIR3944, UBE3A, MEGF8, CISD1, CCDC66, YIPF2,
PPIH, APOC1, MSTO1, TRIM8, PPIA, WASF1, SF3B6, EOGT, CENPQ, GNG13, SUZ12, POGZ, ATXN1, ATP6V1H, CHD4, ADAM28, ZNF143, H4C6, SGCE, TIGD5, MMS19, DMXL1, VCAN, CCDC88A, NMRAL1,
PLEKHO1, TAPBPL, LPIN1, SLC38A6, AQP3, MPV17L2, FNIP1, ABCA11P, SEH1L, LPAR1, AP5S1, PSIP1, LINC00467, SPON2, RPL9, LOC440028, BCKDHA, DOCK9, PTGS1, MARK3, MRTFA, CTBP1-DT, ADGRG5, MRPS14, SIRT2,
CYP51A1, TNFRSF8, HES4, MED13, MTMR6, IFT25, DDHD2, SLC2A13, RPL26, UBTD1, H2BC4, SNORD26, TPRKB, IRAK2, UGCG, CPAP, MGP, LINC02875, SNORD45C, MCPH1, PRRC2C, MLLT1, LOC100288911, H3C10, SNX22,
EID3, KLC2, PIGP, SELENOM, RBM14-RBM4, PYGM, HTT, CFAP119, EXOC2, POP1, TARBP1, GBA2, HEY1, KCNA1, MTHFSD, CEP76, ATIC, MIR3142, SLC31A1, SKIC8, GSTP1, AP4B1, SETDB1, BMP2K, SLAMF7,
SCARNA17, TMEM87B, FIZ1, JAM2, MIR324, PNPO, UBXN2A, STX1A, H3C8, TMEM248, USP53, RAB1B, BLZF1, MKNK1, SNX14, NAA40, SLC35B4, CIPC, FPGT, KAT5, PRPSAP1, MTRES1, ANO8, CREG1, CCDC24,
RASL11A, TUBGCP5, RPL29, SPHK1, IRF4, GINS3, GFM2, MPEG1, SPHK2, TEX30, CYP1B1, GDE1, STX10, ALG9, NISCH, RILP, DNAAF8, SPSB2, HAR1B, MARS2, BTRC, NSA2, GMIP, AANAT, HSD3B7,
MIR4491, NDUFAF1, TSLIG1, TMEM219, DUSP16, DDN, RPL18, TRUB2, PDCL, URB2, CRCP, PAIP2, MED6, MIA2, THAP7-AS1, LOC100287042, HMGN1, LAMP3, XPOT, FARS2, HIGD2B, CDKN1A, P4HB, MACIR, DHFR2,
TMEM242, ATXN3, MIR659, ALCAM, EPB41L4B, TSTD1, KIF1C, BET1L, DGCR6L, NAIF1, IQCN, MED20, BNIP3, CFLAR-AS1, KLF6, APEX2, SRRM1, VILL, HIGD1A, RABL3, YY1AP1, NFE2L3, IMMT, SUMF2, PLEKHH3,
PDCD2L, GLI4, AKT2, C2orf68, CAD, MIR3654, YIF1A, ANP32A, TMEM51, SNX17, ST7L, ZNF343, PRC1, RANBP9, ECHDC2, BRF1, H2BC13, SHPK, TMTC3, MED11, INPP1, MORN2, ROCK2, MRPL54, ABCD4,
CWC27, USP20, GYG1, SNUPN, FERRY3, STAG2, ADAT3, SGSM3, NAF1, SLC39A3, CNTD1, LHB, LOC100506023, SH3TC1, TUBG1, CCDC117, MRFAP1L1, DENND1C, GNS, VTRNA2-1, ABRACL, ZNF266, CMPK1, PEX11G, ATAD5,
PXT1, GNPDA2, WNT1, YBEY, FHAD1, MICU1, MIB2, P4HA1, TWSG1, IL15, TRRAP, ACKR3, SLAMF1, CLIP4, SNORD12, GTF2H3, REXO4, KMT5C, YARS2, ABRAXAS2, SLC6A4, HAUS6, DCAF7, TTC5, RPS28,
ITGB3, GALT, CRLS1, SNORA33, COG7, KIDINS220, HORMAD2, DENND1A, FIBP, TMEM14B, SUGP2, AFMID, BCL2L13, PANK4, USP14, SNORD35B, MYBPC3, OXA1L, POLG, CNIH4, LINC00235, RNPS1, RGL1, CORO1C, REEP3,
IMP3, MTDH, TSNARE1, MIPEP, ULK3, MTHFD1, PRICKLE3, CUEDC2, SLAMF6, FAM81A, ISG20L2, ARL5C, H4C11, BRIX1, MED7, SIX5, FTL, RASA3, CTXN1, SAMM50, HCK, GID8, KRTCAP2, L3MBTL3, ANKRD16,
HSPH1, RPL26L1, KCNC3, IL4R, LOC399815, ARRDC1-AS1, GDI2, LYRM1, APOO, MIR620, AIMP2, COX11, OAS3, COMMD3, FURIN, TCOF1, DNAAF2, DNAH10, NUFIP1, IFT46, ALKBH1, LOC283335, PSMB1, ANXA5, MIR4651,
MIR4442, FAM219B, PANK2, FAHD1, CDC26, PABPC1L, KIF20B, ECI1, PPM1J, GCN1, C6orf62, C17orf75, FKBP1A, COCH, PBDC1, ZNF34, HACD2, PHETA2, PMS2P5, TERF2IP, CENPM, PEAK1, TRIM45, FAM53A, RFXANK,
DENND1B, RAB6A, MAN1A1, VAPB, SLC29A2, RPL36A-HNRNPH2, SLC22A20P, ELAPOR2, NDUFAF4, TMEM64, RANGRF, HEMK2, TNS2, SNORD4A, RHBDD1, FUS, SPATA17, TAF13, RBM47, NDUFB8, ZNF331, NUB1, RHOV, SNORD38A, VPS13C,
GPS2, DYNLT1, HCG26, MRPS15, MRPL34, CHST2, CEP162, CCDC57, ATP1B1, ETV5, SIRPB1, ZNF132, TOMM5, TRAF7, SS18L2, TMEM44, ARHGAP19, CBY1, ARSG, VANGL1, TMEM216, LUZP6, TRMT112, RPS2P32, BHLHE41,
SAC3D1, SRGAP1, DNASE1L1, SLC66A3, RUSC1, PPARA, FLVCR2, HMGXB3, MALSU1, SLX9, IMPA2, MIR18A, WARS2, AFTPH, CCDC32, NUDCD2, ZCRB1, GNAT1, ADK, SNORD35A, UAP1, TTI1, N4BP2L1, KLHL2, C5orf24,
HERC3, H2AC18, C1GALT1C1, BCL2L2-PABPN1, BAK1, YPEL3, KCNH4, SLC26A6, ILRUN, ASCL1, MIR3155A, MIR3678, ZMYND11, AKIP1, TSGA10, COXFA4, DCAF10, MIR3913-1, LINC00029, DPH7, CARD8-AS1, TRUB1, C15orf40, ZNF292, ATPAF2,
CFAP61, SNORA60, HSPA4L, KDELR1, SLC25A40, WDR27, VAV1, TADA2B, ZBTB47, KAT2A, LEO1, MIR195, CCDC186, AGPAT5, MAP4, POLR3A, TP73, SNW1, SYNJ2BP-COX16, CDC16, RAB18, LAX1, RPS10-NUDT3, SART1, SUPV3L1,
MED26, C18ORF21, TATDN3, H4C13, ANGEL1, ARSB, ATP5MG, PCBP1, ORAI2, PCIF1, TLR6, NCKIPSD, CAAP1, PRKRIP1, KNSTRN, VEGFA, DOLPP1, KIF4A, SNORD1C, MIR4522, HMGN2, NDUFAF3, TRPM2, ZNF200, ENO1,
RHOH, SPNS1, SELENOW, PIH1D1, ODR4, SARNP, LYPLAL1, MRPS26, ALDH3A2, HDGFL2, AAK1, SNRPD3, KIAA0825, NPLOC4, GAR1, USP45, CD37, EIF3H, CHKB-CPT1B, ATF6B, CACFD1, NCOA2, LOC728752, B3GNT2, TUBGCP6,
MZF1, H2BC15, AHCYL2, P3H4, KCNH8, CATSPER2P1, FOSL1, JMJD7, LLPH, SNORD68, GRAMD2A, CHMP4A, DPP3, LATS2, ACBD6, SLC49A4, CLTC, CCDC13, SELENOK, UQCC2, SPIB, LOC100379224, MTCP1, NUS1, VDR,
QSOX2, EYA3, ATP5F1D, DEXI, GDPGP1, CFAP77, TMEM102, GABPA, ABT1, TAB3, ATP5MJ, TGDS, CDNF, SAE1, TTLL10, OXNAD1, MIR4659A, CD59, RSKR, NEDD8, PFDN4, KYAT3, MEX3B, MIR636, STRIP2,
BLOC1S1, EIF4G1, UBE2Z, PITPNA, SOWAHB, MED23, HIF1A, IRAK4, TANK, BCAS2, PKD1L1, EPG5, STAT5B, CDK19, STPG1, CDC42, ESAM, GNPDA1, EMC2, DNTTIP2, SNORD88B, CFL1P1, CCT6A3P, TMEM258, TRIM7,
STAU2, NONO, SNORD59A, GZF1, RND1, ERG28, VPS54, ZHX2, PIGU, ARHGAP12, IL10RB, LPCAT1, MIR4323, DNAJC3, TDRD3, EIF2B5, IAH1, AASDHPPT, SNHG6, TTC17, SELPLG, IPO4, ERCC6L, CHST7, CD79B,
EIF4ENIF1, DEDD, PGPEP1, YWHAG, SAT1, ZNF281, XAF1, USP31, DDX51, ESYT2, MYNN, TOB1, LINC01465, MRPS33, MRPL4, RPLP1, MMADHC, PDCD4, BSN-DT, EZR, TGOLN2, SNORA84, ALKBH2, HOXC5, COMTD1,
COMMD8, TIPRL, LARS2, RHOA, ODAD3, KCNG3, SQSTM1, PLEC, TIGAR, CTPS1, CCSER1, FAM120B, PSME3, UVRAG, ZC3HAV1, DZANK1, SNX13, DLK2, ZBTB21, TRAK2, RAB3GAP1, TREML2, SLC47A1, LOC100272217, THAP4,
CCNG1, TMEM187, RPRD2, MAGEF1, IRF9, ABHD6, OPTN, ATP5MF, NEU3, CDK13, TLCD5, FER1L4, PGD, VEZF1, PYM1, MFSD8, MARS1, LOC728613, CLIC4, SAMD10, DIS3L2, CIP2A, CILP2, INSR, AGGF1,
ATOSA, TBX10, EBNA1BP2, ORAI3, GADD45B, SLC9A9, MCTS2, PPP1R35, SCAF4, RRM1, MATCAP2, PTK2B, CCNG2, HECA, SACK1E, DENND6B, FBXO2, CLASP1, LOC100240735, RCSD1, THNSL1, TNFRSF13C, LYRM4, BTBD7, APOC4-APOC2,
JOSD1, APBB3, C5orf15, LARP7, FBXO43, NRARP, PARS2, IVNS1ABP, PPAN-P2RY11, LOC100506713, ZBTB37, SHLD2, TBC1D13, BSPRY, SEC23IP, RFFL, FOXP4, MIR9-1, TRAPPC2L, VAMP5, TMTC2, IFT88, FAM168A, E2F3, LONRF1,
RPS23, OCLN, HUWE1, SMARCAD1, RDH10, ACAA2, QRSL1, TMEM175, EXTL3, LOC100133091, ZBTB6, USP13, LOC728175, LOC100507600, CENPC, MIR3610, HSD17B14, PDE1B, CSRP1, ERLIN2, NAPSB, ZCCHC9, ZNF134, ZNF444, HTRA2,
MED1, DNAJB2, WDR18, LRRK2, UNC119B, AAGAB, PSME1, WDR41, HMGN5, VEZT, UBE2Q2, POFUT4, KIF26B, POMT1, PSMD14, NEU1, PHF10, SRPK1, PDE8A, MTR, KIF23, PIM2, UBE2J1, LOC374443, PSMD3,
QSOX1, LY96, LOC339803, CDK12, NUDT19, MIR4426, FBXO8, FSTL3, CHKB, BRD3, AGL, RMND5A, GRAMD1A, WDR25, SAMD13, NAMPT, PDK3, POLR2D, TLCD1, MIR567, RAB43, DPF3, TTLL12, FKBP10, CLNK,
TRAM1, DESI1, TRMO, SLC35E2B, SNORD96A, EDRF1, MIR1908, E2F5, STARD9, SLC67A1-AS, CYP2R1, CBLL1, OSTM1, LONP2, STARD10, ZNF248, SNHG9, SART3, WWP1, STRA13, TLE3, MIR3913-2, MIR153-1, UFC1, USP49,
C21orf91, VPS9D1, CISD2, SNORD57, NRM, ANXA6, SENP7, MIR17, CTDP1, SLC25A22, LRCH1, HNRNPDL, MIR612, LDHB, HSBP1, LOC283710, ALDOA, SSX2IP, TIGD1, MARK4, ZNF100, RIPK2, DEF8, LYSMD1, LRP8,
PIGB, KBTBD4, ZBTB32, ZDHHC12, ARTN, ACP6, LOC100134368, IL1RN, PITPNM1, GALNT3, SLC4A8, SMURF2, CACUL1, PPCDC, WHAMM, CRTAP, NDUFA13, EIF4G2, FTSJ3, CLASP2, FRAT1, PTGER4, KLKP1, GLMN, C22orf46P,
ISYNA1, ALDOC, FANCM, ECD, RFX3, COPS9, ACSS1, ALDH9A1, DNAJC18, MIR762, ULK4, H2AC7, MRM3, TBP, NCBP3, EAF2, HK2, CHUK, PLEKHM3, TSLIG3B, AVEN, TMEM109, PPIE, PBX4, PHOSPHO1,
SLC67A1, UMODL1, ABCE1, COX7C, WDHD1, TEDC2, LOC642846, DLEU2, METTL16, CCDC121, STAP1, RNF224, RANBP1, RNF216, RAD23A, TBC1D1, RPL11, BSCL2, IQGAP1, GYS1, ALDH1B1, VPREB3, BRAT1, EXO5, THOC1,
API5, NHERF1, ATP6V1C1, NLE1, ARHGAP31, EPC2, WASH2P, NCDN, UCK1, MCM6, ADAT2, UROS, PPIB, PCCB, DENND5A, PFN4, PCM1, PKIB, KLF3, ZMAT2, COQ4, BLTP3B, MTRFR, LOC100129148, DERL1,
DCPS, MRNIP, ADAM22, DUSP1, STUM, PIBF1, INO80E, BLOC1S5-TXNDC5, GALNT5, CDK5RAP3, NMT2, SMARCC2, MPZL1, CACYBP, ZNF432, BLTP3A, COX7B, DHRS4-AS1, EIF2B1, STK11IP, OMA1, STAB2, AJUBA, ATP2A2, EFHC1,
NUP160, ZNF22, ZNF133, TMEM263, PPP3CA-DT, SNX24, GPR155, CUTA, CCNK, ERRFI1, SMYD2, POM121L2, LAS1L, OAZ3, MTERF3, ACTR3, PYROXD2, ARID5B, XPO6, DDA1, ENTPD5, UBE2V2, FGD6, CHAF1A, NPFF,
IMPA1, KCNMB2, TNFSF10, NUP210, SDHAP1, IL21R, ATF2, APOOL, ERC2-IT1, DBR1, TRIQK, KPNA6, SLC16A14, YIPF5, DLG1, LNPEP, PAN2, MACROH2A1, SEPTIN11, UBXN8, AHR, EEF1E1, RAD1, ZNF441, ATP6V1G1,
SLC38A10, ICOSLG, ZBTB48, B4GALT2, NMB, PPP1CB, ARID4A, CMTR2, BIVM, TMOD1, AACS, GAPDH, RPTOR, H2AC14, CERT1, HCFC1, CTRL, TYSND1, SNORD36B, SGTA, SPIN3, HMBS, PRDM10-DT, GABPB2, SNORD58A,
AFG2A, EFTUD2, TFRC, FAM50B, ZNF174, PLIN2, HADH, TCN2, ABHD15, FEM1B, KLHL24, SERINC5, ETFB, OAS2, UTP23, WDR48, ETF1, PHACTR4, PPP1R16B, BRD9, THAP5, YJU2, FXYD5, CIAO1, MCCD1,
MLLT3, ATP5F1C, KLHL27, NME4, PSMD4, ERP29, MIR4690, CCDC191, PSMD7, LMNB2, PCYOX1L, PTTG1IP, DNAJC14, CHD7, HINFP, ZBTB40, IRAG2, MYCBP2, PDF, MRPS24, PDCD10, ANXA2, H1-10-AS1, ADAM23, MRPS27,
SNORD4B, PITPNC1, PSMC2, CCDC88B, GMEB2, RPS15A, HOTAIRM1, ZNF436-AS1, ESCO2, NRDE2, HAUS5, QPRT, DMC1, SLC9A3-OT1, DNMBP, AQR, CDCA4, MS4A7, ITFG1, PHTF1, TP53, PHF8, CLDND2, IL18BP, AMDHD1,
TTC16, SNORD18A, SMYD3, PIGM, GPR160, ESR2, LSM3, SNORD58C, ARL16, PPP2CB, MIR3153, BPHL, STRN3, CD226, HDAC3, LEAP2, SRPK2, RCHY1, SPOP, CANX, PSMC1, GCNT1, C16orf54, PIGS, NR1H3,
ERCC6L2, ATP5PF, HSPE1-MOB4, DNAI7, ALDH18A1, BMS1P4, MLKL, TLNRD1, PIKFYVE, DLEU1, SHMT1, CDAN1, ABCC5, DCTN6, ZNF155, CMC2, PLEKHA1, CDC25B, DHDDS, NAAA, LYN, FZD5, ABCC1, UHRF1, SUFU,
NOP58, MRPL39, KLHL5, LOC728323, LOC100130872, ZNF251, EPOP, SUPT3H, HEATR1, TNFSF12-TNFSF13, MIR7-3HG, HNRNPH2, NFXL1, CXXC1, COL8A2, KLF5, IPCEF1, OASL, RABEP2, MRPL20, KCNQ5, SENP3, PCNX3, FSAF1, GTF2I,
LRR1, ASB3, STK35, STXBP4, TCTN1, ZNF37BP, UBE2T, PGBD2, CCDC144BP, AKR7A2, DROSHA, TFG, ZMYND12, ERI1, SNORD65, TRERF1, TRAPPC2B, ARMC10, SH3BGRL3, HSF2, GMEB1, PISD, TOE1, GLUD1, ARHGEF1,
NOP16, PPP6R3, TGFBRAP1, COMMD3-BMI1, FADD, LRRC25, FBXO36, CCDC15, S100A1, CLK4, CD86, PALD1, LRSAM1, CPSF1, ZFP69B, RPS2, SLC39A9, PAAF1, C6orf89, VDAC3, MAN1B1, DAP3, POLR2B, SNORD29, GPRIN1,
NARF, UBALD2, ST3GAL1, LGALS14, TMA7, FAM234A, DOP1A, CCDC51, NAGS, DACT3, CCDC154, TXNL1, PSMA4, ANKRD42, MRPS22, CYB5R3, MLXIP, CEP70, PHB1, HNRNPF, SPAG8, STK10, C17orf107, GNL3, PDE4A,
KRI1, MAPKAPK5, OSCP1, ERV3-1, NRBP1, HNRNPA1, CRTC2, HIPK1, YWHAQ, ZNF267, ZNF23, MBD1, SRSF10, STK16, VSTM2L, HERPUD2, GGPS1, NPHP1, UBAP2, MTA3, DCTN1, CTDNEP1, MRPS12, PLA2G6, LCLAT1,
TMF1, HLX, SERINC3, AVL9, SNHG32, MRPL52, SIRT1, EFNA4, WNT10B, GCLM, SF3B5, CDCA7, NR1H2, TMEM268, WAPL, DNAJC10, FBXO6, HSPD1, MIR611, DSE, HMGB2, CHORDC1, ZFP3, LIMK1, A4GALT,
IFNGR2, RARA, LPIN2, SOCS5, PRCP, TMX3, MIR4470, TPX2, TNFAIP8L2-SCNM1, TYW5, HMCES, SLIRP-OT1, TMEM25, UBQLN4, CALM1, SFR1, CAST, PRMT1, NWD1, MRPL48, ZFHX4, WDR81, NSL1, SPACDR, ALG2,
AATF, LYL1, GOT1, MIR29A, REV3L, SCYL1, ADCY3, CPT1C, MIR191, HSPB1, MAPK8IP3, RRM2, HYOU1, TFAM, SLC16A13, ARV1, ATG10, NAB1, PSMB3, MYH7B, TSC1, ARL1, BCL2A1, ARFIP2, MRTFB,
DPM1, NBPF15, IFIT3, SLC33A1, ZNF431, FYTTD1, PCNT, PHLDA1, ETV6, IFI44L, DND1, UAP1L1, LOC100506469, FABP3, MRPL45, PDXK, CEND1, INTS1, ARMC1, FANCI, MMS22L, ZNF318, SGO2, MIR589, HEXA,
CRELD2, CMAS, IFIH1, ATMIN, PSMB8, SFXN4, BTN2A1, TLL2, FCER2, PSTPIP2, COX6C, QTRT2, RFX7, CWC22, PAXX, B9D1, POLR3F, CSDE1, FAM47E, U2SURP, ZFYVE26, ACAD11, TBC1D2B, SYNE2, PIEZO2,
ETV2, BABAM2, FKBPL, NIPBL, B4GALT4, AMIGO3, ANKRD10, MAGIX, KDM4D, CDKN2A, SUMO2, NIPAL1, RUBCN, AARS2, ITM2B, TYROBP, ELP1, ALOX5, MIR1307, PTP4A1, AARS1, EMC1, USHBP1, HS1BP3, SNORA17A,
GNG2, LCA5, CANT1, RAB11FIP2, KLF9, SNORD36C, MAP3K4, TXNL4A, RPL22L1, MAP1LC3B, SLU7, FXYD7, ACSM5, TMEM120B, ATXN1L, FAN1, MIR30E, SNF8, PSMD1, GNB1, KIF21B, ZNF138, RELB, FNTA, TAFAZZIN,
MUS81, YY1, TRMT61B, SMAD5, DTX3, TIPE1, SNRPD2, DTWD2, PPA2, CIAO3, TRAPPC12, B4GALT5, ZFYVE9, DEPP1, KDM8, FLVCR1, PCDHGA10, UGP2, DTWD1, TTC23, PAWR, DOK4, CHCHD10, RRS1, PRDM2,
TSEN34, DDX25, RAPGEFL1, ZNF197, FJX1, ARHGDIB, BBLN, HNRNPA1L2, MORF4L2, SEL1L, EEA1, TAF15, DENND10, SKAP2, DPM3, RASA1, UBE2O, PRRC1, TTF2, DHX30, SNORD73A, CNOT6L, USP38, DUSP28, EBPL,
SLC6A16, ZNF225, LTB4R2, GSS, EIF2B3, RWDD3, STAT1, PBX3, SIN3A, SFMBT1, KNTC1, PSMD13, PAXBP1, RASGRP1, EMSY, NFIA, UPF3A, PPP1R12B, SMAD6, HNRNPM, SERAC1, APLP2, MIR4784, ENC1, MIR4724,
SLC20A2, MT1X, TM9SF1, USP34, S100A2, SNRPA, FASTKD5, NGLY1, ZBTB7A, RCAN1, SHISAL2A, RAPGEF6, ZNF410, RUVBL1, ZNF175, SPICE1, ZNF212, WDR31, SLC25A38, SEMA6A, INPP5K, IGDCC4, DSN1, KARS1, GPHRA,
LYPLA1, NDUFA12, LRRC8B, HYAL3, RAB33B, H1-3, ACTR3C, JAML, ODAD1, MIR1538, TNNI2, NF1, POLE3, ANKRD46, KRAS, CD274, SON, MIB1, MIR4437, CHAC1, MTG2, SNORA9, DNAJC1, MED29, MORN1

Link: http://www.ncbi.nlm.nih.gov/gene/57504
